microRNA: mmu-miR-7094-3p
Species: Mus musculus
Database: DIANA-TarBase v9

Targets supported by HITS-CLIP (3):
- Taf5 (TATA-box binding protein associated factor 5)
- Krt5 (keratin 5)
- Rac1 (Rac family small GTPase 1)
